Organism: Homo sapiens
Source: Harmonizome dataset COSMIC Cell Line Gene CNV Profiles
Set type: cell line
Association: gene-cell line associations by copy number variation of gene across cell lines
Measurement: copy number variation by microarray

High copy number (21):
- SLC17A5 (solute carrier family 17 member 5)
- KHDC1L (KH domain containing 1 like)
- CDC50A (cell division cycle 50 P4-ATPase accessory subunit A)
- COX7A2 (cytochrome c oxidase subunit 7A2)
- DDX43 (DEAD-box helicase 43)
- LOC100506804
- OOEP (oocyte expressed protein)
- SENP6 (SUMO specific peptidase 6)
- KHDC3L (KH domain containing 3 like, subcortical maternal complex member)
- DPPA5 (developmental pluripotency associated 5)
- EEF1A1 (eukaryotic translation elongation factor 1 alpha 1)
- KHDC1 (KH domain containing 1)
- MTO1 (mitochondrial tRNA translation optimization 1)
- COL12A1 (collagen type XII alpha 1 chain)
- FILIP1 (filamin A interacting protein 1)
- CGAS (cyclic GMP-AMP synthase)
- KCNQ5-AS1 (KCNQ5 antisense RNA 1)
- CD109 (CD109 molecule)
- MYO6 (myosin VI)
- IMPG1 (interphotoreceptor matrix proteoglycan 1)
- KCNQ5 (potassium voltage-gated channel subfamily Q member 5)

Low copy number (4):
CLCN6, VCX3B, PSG4, LOC284344

Gene set: RAJI
